# D-lactate dehydrogenase activity

Organism: Escherichia coli K-12
Source: Gene Ontology annotations
Aspect: molecular function
Evidence codes: EXP inferred from experiment; IEA electronic annotation

Catalysis of the reaction: (R)-lactate + A = AH(2) + pyruvate.

Genes annotated directly (3):
- glcE (glycolate dehydrogenase, predicted FAD-binding subunit): enables, EXP PMID:4557653; IEA
- glcF (glycolate dehydrogenase,): enables, EXP PMID:4557653; IEA
- glcD (glycolate dehydrogenase, predicted FAD-linked subunit): enables, EXP PMID:4557653; IEA

Further genes annotated to more specific terms (4):
dld ldhA ydiJ ygcU

Identifier: GO:0047809
Synonyms: (R)-lactate dehydrogenase activity
Parent terms: is a lactate dehydrogenase activity; is a (2R)-oxo-acid reductase activity
Child terms with annotated genes: D-lactate dehydrogenase (cytochrome) activity (3); D-lactate dehydrogenase (NAD+) activity (3); D-lactate dehydrogenase (quinone) activity (1)
